MSaaaa
Caenorhabditis elegans, WormBase anatomy annotations

embryonic cell

Identifier: WBbt:0005894
Parent terms: is a embryonic cell

Genes expressed here (6):
- egl-43 (Zinc finger protein egl-43): WBPaper00044190
- pha-4 (Defective pharyngeal development protein 4): WBPaper00040986; WBPaper00003134
- med-1 (GATA-type domain-containing protein): WBPaper00004636
- hlh-2 (Helix-loop-helix protein hlh-2): WBPaper00002826
- egl-18 (Putative transcription factor egl-18): WBPaper00004833
- elt-6 (Transcription factor elt-6): WBPaper00004833

Genes expressed here: WBPaper00040986 (26):
- lin-13 (Zinc finger protein lin-13)
- mml-1 (BHLH domain-containing protein;Protein WBSCR14 homolog)
- ceh-36 (Homeobox protein ceh-36)
- pbrm-1 (Bromo domain-containing protein;HMG box domain-containing protein)
- swsn-7 (ARID domain-containing protein;SWI/SNF chromatin remodeling complex subunit swsn-7)
- glp-1 (glp-1/Notch intracellular domain)
- hmg-1.2 (High mobility group protein 1.2)
- eor-1 (C2H2-type domain-containing protein;Zinc finger protein)
- myrf-2 (Myelin regulatory factor homolog 2, N-terminal)
- ref-2 (Zinc finger transcription factor ref-2)
- pes-1 (Forkhead box protein pes-1)
- isw-1 (Chromatin-remodeling complex ATPase chain isw-1)
- sma-9 (Transcription factor sma-9)
- F16B12.6 (DUF7747 domain-containing protein)
- B0310.2 (C2H2-type domain-containing protein;Putative zinc finger protein B0310.2)
- moe-3 (CCCH-type zinc finger protein moe-3)
- mep-1 (MOG interacting and ectopic P-granules protein 1)
- dsl-1 (Delta-like protein dsl-1)
- gadr-1 (pseudo)
- die-1 (C2H2-type domain-containing protein)
- alr-1 (Homeobox ARX homolog alr-1)
- C25D7.10 (TPT domain-containing protein)
- egl-27 (Egg-laying defective protein 27;GATA-type domain-containing protein)
- T22C8.3 (C2H2-type domain-containing protein)
- nfyb-1 (Nuclear transcription factor Y subunit nfyb-1)
- sdz-38 (C2H2-type domain-containing protein)
